Set: IQCF5-AS1
Species: Homo sapiens
Database: Enrichr library lncHUB lncRNA Co-Expression
Set type: genes whose expression correlates most with the named gene across public RNA-seq samples
Resource: https://amp.pharm.mssm.edu/lnchub/

Genes (100):
- ACSBG2 (acyl-CoA synthetase bubblegum family member 2)
- ACTL7A (actin like 7A)
- ACTL7B (actin like 7B)
- ACTL9 (actin like 9)
- ADAM30 (ADAM metallopeptidase domain 30)
- AEN (apoptosis enhancing nuclease)
- ANHX (anomalous homeobox)
- ANKRD7 (ankyrin repeat domain 7)
- BOD1L2 (biorientation of chromosomes in cell division 1 like 2)
- BPIFA3 (BPI fold containing family A member 3)
- C10orf62 (chromosome 10 open reading frame 62)
- C16orf78 (chromosome 16 open reading frame 78)
- C19orf85 (chromosome 19 open reading frame 85)
- C1orf146 (chromosome 1 open reading frame 146)
- CCDC70 (coiled-coil domain containing 70)
- CCT8L2 (chaperonin containing TCP1 subunit 8 like 2)
- CETN1 (centrin 1)
- CIMIP4 (ciliary microtubule inner protein 4)
- CPEB1 (cytoplasmic polyadenylation element binding protein 1)
- DAZL (deleted in azoospermia like)
- DCAF4L1 (DDB1 and CUL4 associated factor 4 like 1)
- DCAF4L2 (DDB1 and CUL4 associated factor 4 like 2)
- DDX4 (DEAD-box helicase 4)
- DDX43 (DEAD-box helicase 43)
- DMRT1 (doublesex and mab-3 related transcription factor 1)
- DPPA5 (developmental pluripotency associated 5)
- ERVW-1 (endogenous retrovirus group W member 1, envelope)
- FAM124B (family with sequence similarity 124 member B)
- GARIN3 (golgi associated RAB2 interactor family member 3)
- GIP (gastric inhibitory polypeptide)
- GK2 (glycerol kinase 2)
- GPHA2 (glycoprotein hormone subunit alpha 2)
- H1-7 (H1.7 linker histone)
- HDGFL1 (HDGF like 1)
- HERC5 (HECT and RLD domain containing E3 ubiquitin protein ligase 5)
- HMGB4 (high mobility group box 4)
- HYAL4 (hyaluronidase 4)
- IFNA10 (interferon alpha 10)
- IL12B (interleukin 12B)
- IQCF1 (IQ motif containing F1)
- IQCF2 (IQ motif containing F2)
- IQCF3 (IQ motif containing F3)
- IQCF5 (IQ motif containing F5)
- IRGC (immunity related GTPase cinema)
- KHDC3L (KH domain containing 3 like, subcortical maternal complex member)
- KIF2B (kinesin family member 2B)
- L1TD1 (LINE1 type transposase domain containing 1)
- LUZP4 (leucine zipper protein 4)
- MKRN1 (makorin ring finger protein 1)
- MYBL2 (MYB proto-oncogene like 2)
- NANOG (Nanog homeobox)
- NANOS3 (nanos C2HC-type zinc finger 3)
- NLRP9 (NLR family pyrin domain containing 9)
- NR6A1 (nuclear receptor subfamily 6 group A member 1)
- OOEP (oocyte expressed protein)
- P3R3URF (PIK3R3 upstream open reading frame)
- PDHA2 (pyruvate dehydrogenase E1 subunit alpha 2)
- PGK2 (phosphoglycerate kinase 2)
- PHF7 (PHD finger protein 7)
- PIWIL2 (piwi like RNA-mediated gene silencing 2)
- POM121L12 (POM121 transmembrane nucleoporin like 12)
- POU5F1 (POU class 5 homeobox 1)
- POU5F1B (POU class 5 homeobox 1B)
- PPP3R2 (protein phosphatase 3 regulatory subunit B, beta)
- PRM1 (protamine 1)
- PRM2 (protamine 2)
- PRR23A (proline rich 23A)
- PRR30 (proline rich 30)
- RBMXL2 (RBMX like 2)
- RBMXL3 (RBMX like 3)
- RNF17 (ring finger protein 17)
- RPL10L (ribosomal protein L10 like)
- SALL4 (spalt like transcription factor 4)
- SCP2D1 (SCP2 sterol binding domain containing 1)
- SLC25A31 (solute carrier family 25 member 31)
- SLC66A3 (solute carrier family 66 member 3)
- SPATA22 (spermatogenesis associated 22)
- SPEM1 (spermatid maturation 1)
- SPEM2 (SPEM family member 2)
- SPMIP9 (sperm microtubule inner protein 9)
- SSMEM1 (serine rich single-pass membrane protein 1)
- SUN5 (Sad1 and UNC84 domain containing 5)
- TBPL2 (TATA-box binding protein like 2)
- TCL1A (TCL1 family AKT coactivator A)
- TCL1B (TCL1 family AKT coactivator B)
- TEX38 (testis expressed 38)
- TEX44 (testis expressed 44)
- TSACC (TSSK6 activating cochaperone)
- TSPY1 (testis specific protein Y-linked 1)
- TSPY2 (testis specific protein Y-linked 2)
- TSPY8 (testis specific protein Y-linked 8)
- UBQLN3 (ubiquilin 3)
- UTF1 (undifferentiated embryonic cell transcription factor 1)
- VENTX (VENT homeobox)
- VRTN (vertebrae development associated)
- ZAN (zonadhesin)
- ZCCHC13 (zinc finger CCHC-type containing 13)
- ZNF705D (zinc finger protein 705D)
- ZNRF4 (zinc and ring finger 4)
- ZPBP (zona pellucida binding protein)
